# NCIH2030

Organism: Homo sapiens
Source: Harmonizome dataset CCLE Cell Line Gene Mutation Profiles
Set type: cell line
Association: gene-cell line associations by mutation of gene in cell line
Measurement: gene mutation by hybrid capture sequencing

disease: adenocarcinoma; non-small cell lung cancer (lung primary) (Cell Line Ontology, CLO_0008041)

Genes (93):
- ADAM17 (ADAM metallopeptidase domain 17)
- ADAM28 (ADAM metallopeptidase domain 28)
- ADGRB3 (adhesion G protein-coupled receptor B3)
- ADGRG4 (adhesion G protein-coupled receptor G4)
- AKAP12 (A-kinase anchoring protein 12)
- ALPK1 (alpha kinase 1)
- ASPH (aspartate beta-hydroxylase)
- BCR (BCR activator of RhoGEF and GTPase)
- BMPR2 (bone morphogenetic protein receptor type 2)
- CACNB2 (calcium voltage-gated channel auxiliary subunit beta 2)
- CARD11 (caspase recruitment domain family member 11)
- CEP43 (centrosomal protein 43)
- CHD1 (chromodomain helicase DNA binding protein 1)
- CHD5 (chromodomain helicase DNA binding protein 5)
- CLTCL1 (clathrin heavy chain like 1)
- CSMD3 (CUB and Sushi multiple domains 3)
- CUBN (cubilin)
- CXCL12 (C-X-C motif chemokine ligand 12)
- DCLK1 (doublecortin like kinase 1)
- DDX6 (DEAD-box helicase 6)
- DIABLO (diablo IAP-binding mitochondrial protein)
- DMPK (DM1 protein kinase)
- DYRK1A (dual specificity tyrosine phosphorylation regulated kinase 1A)
- DYRK2 (dual specificity tyrosine phosphorylation regulated kinase 2)
- EHBP1 (EH domain binding protein 1)
- EIF4E (eukaryotic translation initiation factor 4E)
- ERBB2 (erb-b2 receptor tyrosine kinase 2)
- EXT2 (exostosin glycosyltransferase 2)
- FGFR3 (fibroblast growth factor receptor 3)
- FLI1 (Fli-1 proto-oncogene, ETS transcription factor)
- FN1 (fibronectin 1)
- GMPS (guanosine monophosphate synthase)
- GRIA3 (glutamate ionotropic receptor AMPA type subunit 3)
- GUCY2C (guanylate cyclase 2C)
- HIF1A (hypoxia inducible factor 1 subunit alpha)
- ILK (integrin linked kinase)
- KAT6A (lysine acetyltransferase 6A)
- KDR (kinase insert domain receptor)
- KLK7 (kallikrein related peptidase 7)
- KMT2C (lysine methyltransferase 2C)
- KRAS (KRas proto-oncogene, GTPase)
- LIFR (LIF receptor subunit alpha)
- LRP1B (LDL receptor related protein 1B)
- MAF (MAF bZIP transcription factor)
- MAML2 (mastermind like transcriptional coactivator 2)
- MAML3 (mastermind like transcriptional coactivator 3)
- MAP3K10 (mitogen-activated protein kinase kinase kinase 10)
- MAP3K14 (mitogen-activated protein kinase kinase kinase 14)
- MAP3K2 (mitogen-activated protein kinase kinase kinase 2)
- MAP4K3 (mitogen-activated protein kinase kinase kinase kinase 3)
- MAPKAPK3 (MAPK activated protein kinase 3)
- MARK1 (microtubule affinity regulating kinase 1)
- MASTL (microtubule associated serine/threonine kinase like)
- MCF2 (MCF.2 cell line derived transforming sequence)
- MCM3AP (minichromosome maintenance complex component 3 associated protein)
- MKRN3 (makorin ring finger protein 3)
- MMP8 (matrix metallopeptidase 8)
- MSH3 (mutS homolog 3)
- NCAM1 (neural cell adhesion molecule 1)
- NCOA3 (nuclear receptor coactivator 3)
- NF1 (neurofibromin 1)
- NFATC1 (nuclear factor of activated T cells 1)
- NLRP3 (NLR family pyrin domain containing 3)
- NOTCH4 (notch receptor 4)
- NPAP1 (nuclear pore associated protein 1)
- NPR1 (natriuretic peptide receptor 1)
- NR1H2 (nuclear receptor subfamily 1 group H member 2)
- NR3C1 (nuclear receptor subfamily 3 group C member 1)
- NTRK3 (neurotrophic receptor tyrosine kinase 3)
- NUP214 (nucleoporin 214)
- PAX3 (paired box 3)
- PCM1 (pericentriolar material 1)
- PPARD (peroxisome proliferator activated receptor delta)
- PRKDC (protein kinase, DNA-activated, catalytic subunit)
- PSKH2 (protein serine kinase H2)
- PTGS2 (prostaglandin-endoperoxide synthase 2)
- PTPRU (protein tyrosine phosphatase receptor type U)
- RECQL4 (RecQ like helicase 4)
- REM1 (RRAD and GEM like GTPase 1)
- RPS6KL1 (ribosomal protein S6 kinase like 1)
- STK11 (serine/threonine kinase 11)
- STK31 (serine/threonine kinase 31)
- SULF2 (sulfatase 2)
- TAF15 (TATA-box binding protein associated factor 15)
- TBX18 (T-box transcription factor 18)
- TIE1 (tyrosine kinase with immunoglobulin like and EGF like domains 1)
- TMEM123 (transmembrane protein 123)
- TNK1 (tyrosine kinase non receptor 1)
- TP53 (tumor protein p53)
- TRPS1 (transcriptional repressor GATA binding 1)
- TTN (titin)
- UNC79 (unc-79 subunit of NALCN channel complex)
- VEGFC (vascular endothelial growth factor C)
